Organism: Homo sapiens
Source: Alliance of Genome Resources disease annotations
Evidence codes: IAGP association of genotype and phenotype; IEA electronic annotation

Associated genes (1):
- C19orf12 (chromosome 19 open reading frame 12): implicated via orthology, IEA based on 1600014C10Rik (Mmu), Nazo (Dme) | implicated, IAGP

Disease: neurodegeneration with brain iron accumulation 4
A neurodegeneration with brain iron accumulation that has material basis in autosomal recessive inheritance of mutation in the C19orf12 gene on chromosome 19q12.
Identifier: DOID:0110738
Synonyms: MITOCHONDRIAL PROTEIN-ASSOCIATED NEURODEGENERATION; MPAN; NBIA4; NBIA due to C19orf12 mutation; neurodegeneration with brain iron accumulation due to C19orf12 mutation; neurodegeneration with brain iron accumulation type 4
Parent terms: is a autosomal recessive disease; is a neurodegeneration with brain iron accumulation
